Solute carrier family 36 member 2 (SLC36A2)
Therapeutic Target Database, literature-reported target

Gene: SLC36A2
Synonyms: Tramdorin-1; TRAMD1; Proton/amino acid transporter 2; Proton-coupled amino acid transporter 2; PAT2
Function: Involved in a pH-dependent electrogenic neuronal transport and sequestration of small amino acids. Transports glycine and proline. Inhibited by sarcosine (By similarity).

Drugs by highest clinical status
Terminated: NOX-200 (inhibitor)
Investigative: 5-hydroxy-L-tryptophan (inhibitor)
